Organism: Homo sapiens
Source: miEAA, miRTarBase mature

microRNAs (1):
hsa-miR-100-5p

microRNA set: ANAPC11
